Set: PMC4590705-13062 2015 86 MOESM1 ESM.xlsx-Gene A - Gene B UP-Unnamed 4
Species: Homo sapiens
Database: Enrichr library Rummagene signatures
Study: PMC4590705
Set type: gene sets mined from supplementary tables of open-access papers
Resource: https://rummagene.com/

Labelled up (165):
AARD, ADIPOQ, AGO2, AKAP8, AKAP8L, ANGPT1, ANKRD46, APOD, ARC, ASAP1, ATP11B, ATP6V1C1, AZIN1, B3GNT5, BCHE, BOP1, BRD4, CCDC50, CCN4, CHRNA4, CLDN11, COL14A1, COLEC10, COX6C, CPSF1,
CRYGS, CSMD3, CTHRC1, CYP11B1, CYP11B2, DCAF13, DCSTAMP, DENND3, DNAAF11, DNAJB1, DPYS, DSCC1, ECT2, EEF1D, EFR3A, EIF3H, EIF5A2, ENPP2, EPPK1, ERICH5, EXT1, FAM135B, FBXO32, FETUB, FNDC3B,
FOXH1, FOXQ1, FXR1, FZD6, GFOD1, GML, GNB4, GOLIM4, GP5, GPR160, GPT, GRHL2, GRINA, GSDMC, HAS2, HES1, KCNMB3, KIFC2, KLF10, LRATD2, LRP12, LRRC15, LRRC31, LRRC34, LY6K,
MAL2, MASP1, MCCC1, MELTF, MTBP, MTDH, MTSS1, MUC4, NAALADL2, NCALD, NCEH1, NDRG1, NLGN1, OC90, OPA1, OPLAH, OSR2, OXR1, P3H2, PEX5L, PHC3, PHF20L1, PIGX, PIK3CA, PLAAT1,
PLD1, PTK2, PTP4A3, PTX3, PYCR3, RAB8A, RAD21, RECQL4, RESF1, RHPN1, RIMS2, RNF139, RNF168, RNF19A, RPL8, RRM2B, RSPO2, RTP1, SCRT1, SEC62, SERPINI1, SI, SKIL, SLA, SLC25A32,
SLC2A2, SLC30A8, SLC7A14, SPAG1, SQLE, ST3GAL1, ST6GAL1, TAF2, TBC1D31, TG, TM4SF19, TMEM207, TMEM44, TMEM65, TNFSF10, TNIK, TNK2, TOP1MT, TP53, TP63, TPM4, TPRG1, TRAPPC9, TRIB1, TRPS1,
TTC14, UBR5, USP13, UTS2B, VPS13B, WASHC5, YWHAZ, ZFP41, ZFPM2, ZHX1, ZHX2, ZNF623, ZNF696, ZNF7, ZNF707
